Gene list: decreased male germ cell number
Species: Mus musculus (genes given as human orthologs)
Database: Harmonizome dataset MPO Gene-Phenotype Associations
Description: reduced numbers of male germ cells whether they are undifferentiated or fully differentiated (Mammalian Phenotype Ontology, MP_0004901)
Link: http://www.informatics.jax.org/searches/Phat.cgi?id=MP:0004901
Set type: phenotype
Association: gene-phenotype associations from phenotyping studies of knockout mice
Measurement: association by various assays depending on phenotype

Genes (324):
TGFB2 VDR PIWIL2 RIMBP3 LMNA GJA1 MEI1 MOV10L1 EHD1 GOLGA3 RLN1 TAF7L PUM1 CDK2 BGLAP CLDN11 MCPH1 WT1 TPST2 GNPAT CBX3 NHLH2 CDKN2D ACVR2A ODF1
CSF1R AFF4 AK7 MAD2L2 NME5 PRND HERC2 BCL2L2 ARHGDIA PDS5B SLX4 CYP19A1 OCA2 SYCE3 MSH5 KL GTF2A1 STRBP TBPL1 FADS2 BCL6 CSF1 RNF168 TSC22D3 LMTK2
INSL6 AGFG1 UBR2 KISS1R SIAH1 CADM1 RXFP1 GALNTL5 CD59 IKBKG ATAT1 FHL5 HSPA4L LIPE UTP14C BRCA2 SCN8A REC8 TDRD9 HCN2 TTLL1 FANCM SGO2 WDR48 CCNA1
ZC3HC1 LHX3 SOX2 RXRB KDM2B BAX SBF1 SPEF2 MLH1 SPAG16 AKT1 KATNB1 POLG SYCP1 PLK4 SLC12A2 DND1 FSHB SYCP3 STX2 SLC19A2 CHD5 FKBP4 PLD6 BRDT
AR SH2B1 PICK1 GAMT YBX3 AURKB PSAP SIX5 CREB3L4 PRSS21 RAD21L1 ITPA BUB1B AGO4 TASP1 H1-7 BRWD1 TDRKH HORMAD1 GBA2 DMRTC2 BSG SCMH1 GGT1 CENPB
DHH CCND2 MCM9 NXF2 PRDM9 LHCGR HOXA10 PIWIL4 CSTF2T TAF4B SOX3 STAG3 MGAT2 CYP26B1 USP1 RNF17 HMGA2 CAMK4 TEX15 P2RX1 ZFX DNMT3L BUB1 CELF3 SIRT1
NR5A1 EIF4G3 RANBP9 APAF1 MEIG1 DYNLT2 PROKR2 NPC1 TERB1 CLCN2 PSMC3IP UBE2B MEIOB LIN28A M1AP EXO1 IP6K1 BRCA1 SPMAP2 DAZ2 TARBP2 MNS1 CREM RAD51C FOXP3
HSPA4 DMRT1 E2F6 FANCC ADRA1B ALKBH1 HORMAD2 PANK2 RABL2A EPB41L2 PRDX4 DNAJA1 ARL4A CCNB1IP1 SPINK2 GMCL1 BOLL SPO11 QKI NUP210L APOB EGR4 JUND TNF PMS2
NPHP1 HIP1 SLC4A2 TSN ADIPOR2 CNOT7 LHB RAD18 VPS54 SAFB CDK4 MAN2A2 EHD4 NR0B1 SLC26A4 CPEB1 ESR1 RXFP2 ADGRG2 GNRHR GALNT3 NANOS3 KATNAL1 MCM8 UBE3A
SYCP2 TSSK6 CSNK2A2 MDC1 FYN PIN1 KDM3A PPP1CC CNBD2 LRAT LOC101929327 AGPS PIWIL1 NKD1 CKS2 EGR1 YBX2 AGTPBP1 FKBP6 MORC1 ING2 IMMP2L SPAG9 PFDN5 TBC1D20
KIT ALKBH5 PAFAH1B1 ZFP42 RANBP1 HSP90AA1 CIT HSF2 TDRD6 ADRM1 SUN1 GTSF1 RARA PRDM1 RSPH1 NUPR1 AKAP9 ETV5 PATZ1 MLH3 MEI4 MSH4 CATSPERD CIP2A KCNJ6
PHF13 FANCD2 STRA8 ROR2 ASPM OVOL1 BTRC KITLG SMC1B NPEPPS ADAD1 ENO4 SPATA22 CLPP NANOS2 ZGLP1 CHTF18 FANCL ATM GAL3ST1 MYBL1 NPHP4 PAFAH1B2 RNF8 PPM1D
INPP5B CCNE2 JMJD1C DMC1 SEPTIN12 SYCE1 CUL4A MAP2 RBM5 UBB CIB1 NR2C2 VHL BMP8B KISS1 OPRM1 ADAMTS2 MAP3K4 ZBTB16 TDRD1 HMGA1 VRK1 FSHR HOXA11
